Compound: Propiopromazine
Species: Homo sapiens
Database: Probes & Drugs

Targets (15):
- CHRM1 (cholinergic receptor muscarinic 1): biochemical pActivity 6.12
- CYP1A2 (cytochrome P450 family 1 subfamily A member 2): biochemical pActivity 6.2
- CYP2D6 (cytochrome P450 family 2 subfamily D member 6 (gene/pseudogene)): biochemical pActivity 5.7
- GMNN (geminin DNA replication inhibitor): biochemical pActivity 4.45
- HSD17B10 (hydroxysteroid 17-beta dehydrogenase 10): biochemical pActivity 4.4
- KMT2A (lysine methyltransferase 2A): biochemical pActivity 4.8
- MAPT (microtubule associated protein tau): biochemical pActivity 4.85
- MEN1 (menin 1): biochemical pActivity 4.8
- MTOR (mechanistic target of rapamycin kinase): cellular pActivity 4.7
- NFO: biochemical pActivity 4.65
- NPSR1 (neuropeptide S receptor 1): biochemical pActivity 4.9
- PMP22 (peripheral myelin protein 22): biochemical pActivity 4.37
- RAD52 (RAD52 DNA repair protein): biochemical pActivity 4.5
- THPO (thrombopoietin): biochemical pActivity 4.8
- TP53 (tumor protein p53): biochemical pActivity 4.9
